Organism: Canis lupus familiaris
Source: Gene Ontology annotations
Aspect: biological process
Evidence codes: IEA electronic annotation

Genes annotated directly (2):
- CDK5RAP3 (CDK5 regulatory subunit associated protein 3): involved in, IEA
- DDRGK1 (DDRGK domain containing 1): involved in, IEA

GO term: positive regulation of reticulophagy
Any process that increases the frequency, rate or extent of reticulophagy.
Identifier: GO:0140501
Synonyms: positive regulation of autophagy of the endoplasmic reticulum; positive regulation of autophagy of the ER; positive regulation of endoplasmic reticulum autophagy; positive regulation of ER autophagy; positive regulation of ER-phagy
Parent terms: is a positive regulation of macroautophagy; is a regulation of reticulophagy
Regulates: positively regulates reticulophagy
